Cell type: Chief cells, Gut
Species: Mus musculus
Database: singleCellBase
Papers: Single-cell transcriptome analysis identifies distinct cell types and niche signaling in a primary gastric organoid model
Tissue: Gut

Markers, PMID 30872643 (1):
Pgc
